Gene set: plantlet
Species: Homo sapiens
Database: Harmonizome dataset TISSUES Text-mining Tissue Protein Expression Evidence Scores
Description: A small or young plant. (BRENDA Tissue and Enzyme Source Ontology, BTO_0001084)
Set type: tissue
Association: protein-tissue associations from automated text-mining of biomedical literature
Measurement: association by text-mining

Genes (231):
LRBA, TRIOBP, KIN, GUSB, ARFGAP2, PLS1, PRODH, PRB1, PSD4, CSN1S1, NLN, MPV17L, MED26, CSTL1, MLF2, ESPN, TBC1D10A, CAT, CTU1, PSD3, CLPTM1, SOD2, LCMT2, IFT52, AIF1,
NGLY1, NIT2, TPM1, CETN3, CSHL1, MUC5B, BAIAP2, ELOA, F9, DDAH2, ABI3, STRC, STRCP1, SCGN, UNC119, ATP5PO, CMPK1, LOX, SAMHD1, UBE4A, MRS2, CETN1, IGLL5, TMEM67, TYR,
DCD, ISL2, ALDH4A1, RPIA, AJUBA, MYB, HACL2, PTPRM, SPEG, PNMA2, MAFF, XPNPEP1, NLRX1, TUBA1A, TDP1, ALAD, TAC1, DAND5, LRP4, KLK15, SLC25A1, SALL4, ATN1, SEL1L, RPS3,
MAN2C1, TGM5, FSCN1, CA1, MGAM, MYO1C, SYVN1, WTIP, CST4, RAB25, AXIN2, SLC7A4, CETN2, GCAT, FUCA1, ALOX15B, SNAP23, TFIP11, RBBP9, IFT88, POLB, IMPACT, LSM4, USH1C, SERPINE2,
APRT, CDIPT, NNAT, PCK2, ATG4C, IDH2, PCK1, CAPN1, MPI, KRT18, PCDH15, PZP, ROM1, OTC, HIF3A, CASD1, POLK, CDH23, STAP2, DVL2, UCK1, UCKL1, BOLL, ELOVL6, MS4A1,
ASPM, CALM3, CALM2, CALM1, PGR, NR2C2, CHIA, MTR, UCK2, VANGL2, PNMA1, GCNT4, BIRC7, KIF5B, GNAS, CCK, CHEK2, HSPD1, MAVS, DSE, MYO6, GSTA3, LGMN, GSTA2, GSTA4,
PRB3, GSTA1, RICTOR, ADH4, TGFA, NPEPPS, ZYX, ADORA1, HK1, GCNT1, CA8, UBR5, KLHL27, GCNT2, ATP2B2, AGL, CRLF1, CRYGD, MYO7A, MTA1, NMS, GPR176, TRIM37, CAPNS1, TIPARP,
B4GALNT2, HPD, FTL, PRIMA1, PGD, EZR, FTH1, AGAP2, PAOX, CD177, ANPEP, ACTG1, ASNS, CBS, PROK2, HGFAC, GNAT3, ANK1, ENGASE, DVL1, PYCR1, HSF4, EFNB1, DGAT1, CA7,
SCP2, PAPSS1, PLTP, KRT20, DNM2, SRI, ARF6, PTH1R, GPHN, CST7, MYO5A, SIX1, NTSR1, EN1, OPRL1, TRPC7, KRT7, NHERF1, RHO, PLIN2, CALCA, GFAP, PIGR, CD2, CFD,
CANX, DLK1, PTN, CALB2, RDX, SI
